Relations of Homo sapiens HIC2 in MSigDB transcription factor motif sets, through Pathway Commons

HIC2 has its expression controlled by E4F1; EBF2; FOXF2; LEF1; MAZ; MEIS1; MYOG; PAX5; PITX2; POU2F1; YY1.